GO term: transcription factor TFIIK complex
Species: Drosophila melanogaster
Database: Gene Ontology annotations
Description: A transcription factor complex that forms part of the holo TFIIH complex. In Saccharomyces/human, TFIIK contains Ccl1p/Cyclin H, Tfb3p/MAT1 and Kin28p/CDK7.
Identifier: GO:0070985
Synonyms: TFIIK complex
Parent terms: is a RNA polymerase II transcription regulator complex; part of transcription factor TFIIH holo complex
Aspect: cellular component
Evidence codes: IBA biological aspect of ancestor; IEA electronic annotation

Genes annotated directly (2):
- Cdk7 (Cyclin-dependent kinase 7): part of, IEA; IBA
- CycH (Cyclin H): part of, IEA; IBA
